# Pericardial effusion

Organism: Homo sapiens
Source: Enrichr library DisGeNET
Set type: genes associated with a disease
Resource: https://www.disgenet.org

Genes (30):
- MET (MET proto-oncogene, receptor tyrosine kinase)
- ACADVL (acyl-CoA dehydrogenase very long chain)
- PTGS2 (prostaglandin-endoperoxide synthase 2)
- TP53 (tumor protein p53)
- TLR7 (toll like receptor 7)
- SLC22A2 (solute carrier family 22 member 2)
- KRAS (KRas proto-oncogene, GTPase)
- AKT1 (AKT serine/threonine kinase 1)
- PMM2 (phosphomannomutase 2)
- SMAD4 (SMAD family member 4)
- TLR8 (toll like receptor 8)
- IGF1 (insulin like growth factor 1)
- MIR21 (microRNA 21)
- MIR126 (microRNA 126)
- PTPN14 (protein tyrosine phosphatase non-receptor type 14)
- POU2F2 (POU class 2 homeobox 2)
- ERBB2 (erb-b2 receptor tyrosine kinase 2)
- ALG9 (ALG9 alpha-1,2-mannosyltransferase)
- PLAT (plasminogen activator, tissue type)
- TAFAZZIN (tafazzin, phospholipid-lysophospholipid transacylase)
- MAPK14 (mitogen-activated protein kinase 14)
- MIR3184 (microRNA 3184)
- EMP2 (epithelial membrane protein 2)
- VEGFA (vascular endothelial growth factor A)
- NLRP3 (NLR family pyrin domain containing 3)
- CCBE1 (collagen and calcium binding EGF domains 1)
- MIR423 (microRNA 423)
- EGFR (epidermal growth factor receptor)
- LMNA (lamin A/C)
- ABCC9 (ATP binding cassette subfamily C member 9)
